calcium-mediated signaling using extracellular calcium source (GO:0035585)
Mus musculus, miEAA, GO Annotations indirect mature

microRNAs (20):
mmu-miR-136-5p mmu-miR-15a-5p mmu-miR-297a-5p mmu-miR-3066-5p mmu-miR-3078-5p mmu-miR-342-5p mmu-miR-361-5p mmu-miR-380-5p mmu-miR-466d-5p mmu-miR-466f-3p mmu-miR-466i-5p mmu-miR-466k mmu-miR-466l-5p mmu-miR-467f mmu-miR-5101 mmu-miR-568 mmu-miR-582-3p mmu-miR-669f-3p mmu-miR-742-3p mmu-miR-759
